intracellular distribution of mitochondria
Candida tropicalis MYA-3404, Gene Ontology annotations

Any process that establishes the spatial arrangement of mitochondria within the cell.

Identifier: GO:0048312
Synonyms: mitochondria positioning within cell; mitochondrion positioning within cell
Parent terms: is a mitochondrion distribution
Aspect: biological process
Evidence codes: IEA electronic annotation

Genes annotated directly (1):
- CTRG_04036 (uncharacterized protein): acts upstream of or within, IEA
